# C32

Organism: Homo sapiens
Source: Harmonizome dataset CCLE Cell Line Gene Mutation Profiles
Set type: cell line
Association: gene-cell line associations by mutation of gene in cell line
Measurement: gene mutation by hybrid capture sequencing

Genes (84):
- AAK1 (AP2 associated kinase 1)
- ADAM28 (ADAM metallopeptidase domain 28)
- ADGRG4 (adhesion G protein-coupled receptor G4)
- AKAP12 (A-kinase anchoring protein 12)
- AKAP9 (A-kinase anchoring protein 9)
- ARHGDIB (Rho GDP dissociation inhibitor beta)
- AXIN1 (axin 1)
- BCR (BCR activator of RhoGEF and GTPase)
- BRAF (B-Raf proto-oncogene, serine/threonine kinase)
- CACNB2 (calcium voltage-gated channel auxiliary subunit beta 2)
- CDK17 (cyclin dependent kinase 17)
- CDKN2A (cyclin dependent kinase inhibitor 2A)
- CEP43 (centrosomal protein 43)
- CHEK2 (checkpoint kinase 2)
- CRYBG1 (crystallin beta-gamma domain containing 1)
- CYLD (CYLD lysine 63 deubiquitinase)
- CYP19A1 (cytochrome P450 family 19 subfamily A member 1)
- DACH1 (dachshund family transcription factor 1)
- DCLK1 (doublecortin like kinase 1)
- DRD2 (dopamine receptor D2)
- DST (dystonin)
- EPHA6 (EPH receptor A6)
- ETV1 (ETS variant transcription factor 1)
- FGFR3 (fibroblast growth factor receptor 3)
- FLI1 (Fli-1 proto-oncogene, ETS transcription factor)
- FLNA (filamin A)
- GRIA3 (glutamate ionotropic receptor AMPA type subunit 3)
- HIF1A (hypoxia inducible factor 1 subunit alpha)
- HSP90B1 (heat shock protein 90 beta family member 1)
- HSPA4 (heat shock protein family A (Hsp70) member 4)
- IDH1 (isocitrate dehydrogenase (NADP(+)) 1)
- ILK (integrin linked kinase)
- ITPR2 (inositol 1,4,5-trisphosphate receptor type 2)
- KAT7 (lysine acetyltransferase 7)
- KLK7 (kallikrein related peptidase 7)
- KMT2A (lysine methyltransferase 2A)
- LAMA1 (laminin subunit alpha 1)
- LCP1 (lymphocyte cytosolic protein 1)
- LRP2 (LDL receptor related protein 2)
- MAML3 (mastermind like transcriptional coactivator 3)
- MAP3K1 (mitogen-activated protein kinase kinase kinase 1)
- MAP3K14 (mitogen-activated protein kinase kinase kinase 14)
- MAPKAPK3 (MAPK activated protein kinase 3)
- MAPKBP1 (mitogen-activated protein kinase binding protein 1)
- MECOM (MDS1 and EVI1 complex locus)
- MTOR (mechanistic target of rapamycin kinase)
- MYLK (myosin light chain kinase)
- NCAM1 (neural cell adhesion molecule 1)
- NEK3 (NIMA related kinase 3)
- NEK9 (NIMA related kinase 9)
- NLRP1 (NLR family pyrin domain containing 1)
- NOTCH4 (notch receptor 4)
- NR1H2 (nuclear receptor subfamily 1 group H member 2)
- NR3C1 (nuclear receptor subfamily 3 group C member 1)
- NUAK2 (NUAK family kinase 2)
- NUMA1 (nuclear mitotic apparatus protein 1)
- PAK5 (p21 (RAC1) activated kinase 5)
- PAX3 (paired box 3)
- PDE4DIP (phosphodiesterase 4D interacting protein)
- PDGFRA (platelet derived growth factor receptor alpha)
- PDGFRB (platelet derived growth factor receptor beta)
- PIK3C2G (phosphatidylinositol-4-phosphate 3-kinase catalytic subunit type 2 gamma)
- PIK3CB (phosphatidylinositol-4,5-bisphosphate 3-kinase catalytic subunit beta)
- PRKDC (protein kinase, DNA-activated, catalytic subunit)
- PTCH2 (patched 2)
- RASGRF1 (Ras protein specific guanine nucleotide releasing factor 1)
- ROBO1 (roundabout guidance receptor 1)
- ROS1 (ROS proto-oncogene 1, receptor tyrosine kinase)
- RPS6KA5 (ribosomal protein S6 kinase A5)
- SKP2 (S-phase kinase associated protein 2)
- SP140 (SP140 nuclear body protein)
- SPTAN1 (spectrin alpha, non-erythrocytic 1)
- STAT3 (signal transducer and activator of transcription 3)
- STK24 (serine/threonine kinase 24)
- STK31 (serine/threonine kinase 31)
- TMEM123 (transmembrane protein 123)
- TNFRSF17 (TNF receptor superfamily member 17)
- TP63 (tumor protein p63)
- TRIM36 (tripartite motif containing 36)
- TSC1 (TSC complex subunit 1)
- TTN (titin)
- UBE3B (ubiquitin protein ligase E3B)
- ULK2 (unc-51 like autophagy activating kinase 2)
- VEGFC (vascular endothelial growth factor C)
